Organism: Homo sapiens
Source: Harmonizome dataset DisGeNET Gene-Disease Associations
Set type: disease
Association: gene-disease associations curated from genetic association studies
Measurement: genetic association by data aggregation from genome-wide association and other genetic association studies

Genes (9):
ADSS1 ANO5 CYP7B1 GARS1 HSPB1 KIF5A KY MYH7 NEFH

Gene list: Upper Limb Amyotrophy
Muscular atrophy involving the muscles of the upper limbs. (Human Phenotype Ontology, HP_0009129)
Link: https://www.disgenet.org/browser/0/1/0/C4021523
